Gene set: rasgrf1
Species: Homo sapiens
Database: Harmonizome dataset GeneRIF Biological Term Annotations
Description: Ras protein-specific guanine nucleotide-releasing factor 1. The protein encoded by this gene is a guanine nucleotide exchange factor (GEF) similar to the Saccharomyces cerevisiae CDC25 gene product. Functional analysis has demonstrated that this protein stimulates the dissociation of GDP from RAS protein. The studies of the similar gene in mouse suggested that the Ras-GEF activity of this protein in brain can be activated by Ca2+ influx, muscarinic receptors, and G protein beta-gamma subunit. Mouse studies also indicated that the Ras-GEF signaling pathway mediated by this protein may be important for long-term memory. Alternatively spliced transcript variants encoding distinct isoforms have been reported. [provided by RefSeq, Mar 2009] (NCBI Entrez Gene Database, 5923)
Set type: biological term
Association: gene-biological term associations from literature-supported statements describing functions of genes
Measurement: association by literature curation

Genes (9):
CARD9 CLEC7A FLNA HRAS MMP3 MMP9 RASGRF1 RRAS2 ZIC2
